microRNA set: regulation of resting membrane potential (GO:0060075)
Species: Mus musculus
Database: miEAA, GO Annotations indirect mature

microRNAs (63):
- mmu-miR-297a-5p
- mmu-miR-882
- mmu-miR-709
- mmu-miR-331-5p
- mmu-miR-1983
- mmu-miR-466p-3p
- mmu-miR-804
- mmu-miR-221-3p
- mmu-miR-1195
- mmu-miR-150-5p
- mmu-miR-706
- mmu-miR-1931
- mmu-miR-760-5p
- mmu-miR-362-5p
- mmu-miR-21a-5p
- mmu-miR-412-3p
- mmu-miR-376c-3p
- mmu-miR-26a-5p
- mmu-miR-1943-5p
- mmu-miR-10a-5p
- mmu-miR-222-3p
- mmu-miR-1928
- mmu-miR-298-5p
- mmu-miR-1894-5p
- mmu-miR-181a-5p
- mmu-miR-3473a
- mmu-miR-149-5p
- mmu-miR-137-3p
- mmu-miR-185-5p
- mmu-miR-324-5p
- mmu-miR-665-3p
- mmu-miR-590-5p
- mmu-miR-883b-3p
- mmu-miR-5127
- mmu-miR-126a-5p
- mmu-miR-24-3p
- mmu-miR-10b-5p
- mmu-miR-1199-5p
- mmu-miR-9-5p
- mmu-miR-1896
- mmu-miR-340-5p
- mmu-miR-466b-3p
- mmu-miR-19b-3p
- mmu-let-7b-5p
- mmu-miR-361-5p
- mmu-miR-223-3p
- mmu-miR-431-5p
- mmu-miR-1955-3p
- mmu-miR-338-3p
- mmu-miR-679-3p
- mmu-miR-669e-5p
- mmu-miR-339-5p
- mmu-miR-466c-3p
- mmu-miR-5135
- mmu-miR-455-3p
- mmu-miR-883a-3p
- mmu-miR-532-3p
- mmu-miR-684
- mmu-miR-15a-5p
- mmu-miR-34a-5p
- mmu-miR-3089-5p
- mmu-miR-3074-1-3p
- mmu-miR-425-5p
